BIM-BCL-xl complex
Mus musculus, Gene Ontology annotations

A heterodimeric protein complex consisting of BIM and BCL-xl, members of the Bcl-2 family of anti- and proapoptotic regulators.

Identifier: GO:0097140
Parent terms: is a Bcl-2 family protein complex
Aspect: cellular component
Evidence codes: ISO sequence orthology

Genes annotated directly (1):
- Bcl2l11 (BCL2 like 11): part of, ISO
